Relations of Homo sapiens RNF19B in MSigDB transcription factor motif sets, through Pathway Commons

RNF19B has its expression controlled by CBFA2T2; CBFA2T3; ESRRA; FOXM1; HNF1A; LEF1; MTF1; MYOD1; MYOG; NRF1; PAX4; REPIN1; RUNX1; SF1; SMAD3; SP1; TCF4; TFDP1; UBP1; ZBTB14; ZEB1.